Organism: Aspergillus nidulans FGSC A4
Source: Gene Ontology annotations
Aspect: molecular function
Evidence codes: IBA biological aspect of ancestor; IEA electronic annotation; IGI genetic interaction; ISO sequence orthology

Genes annotated directly (5):
- ANIA_00252 (F1F0 ATP synthase subunit gamma): contributes to, IBA; IEA | enables, IEA
- ANIA_02315 (F1F0 ATP synthase subunit beta): contributes to, IBA; IEA | enables, IEA
- ANIA_06287 (F1F0 ATP synthase subunit 5): contributes to, IBA; IEA | enables, IEA
- ANIA_06631 (F1F0 ATP synthase subunit d): contributes to, IBA; IEA
- atp8: contributes to, IGI with SGD:S000007267 PMID:7945306; IBA; ISO PMID:7945306

Genes annotated directly: contributes to, IBA | enables, IEA (5):
ANIA_10032, ANIA_10626, ANIA_01523, ANIA_10047, ANIA_11499

Genes annotated directly: contributes to, IBA (8):
ANIA_00943, ANIA_04927, ANIA_11303, ANIA_11444, ANIA_11565, ANID_20004, ANID_20010, atp4

GO term: proton-transporting ATP synthase activity, rotational mechanism
Enables the synthesis of ATP from ADP and phosphate by the transfer of protons from one side of a membrane to the other by a rotational mechanism driven by a gradient according to the reaction: ADP + phosphate + 5 H+(out) => ATP + H2O + 4 H+(in).
Identifier: GO:0046933
Synonyms: hydrogen ion transporting ATP synthase activity, rotational mechanism
Parent terms: is a proton channel activity; is a ligase activity
